CACNG3 (Homo sapiens): relations recorded in curated interaction databases

CACNG3 interacts with ACBD3 (BioGRID) [PMID 33961781]; ACTR2 (HPRD) [PMID 11721045, 11741539]; ACTR3 (HPRD) [PMID 11721045, 11741539]; AP4M1 (HPRD) [PMID 14572453]; APP (BioGRID) [PMID 21832049]; ARPC1B (HPRD) [PMID 11721045]; ARPC3 (HPRD) [PMID 11162547, 11721045]; ARPC5 (HPRD) [PMID 11162547, 11721045]; ARPC5L (HPRD) [PMID 16169070]; CCDC51 (BioGRID) [PMID 33961781]; MAX (BIND) [PMID 12808131]; MICU1 (HPRD) [PMID 11162547, 11721045]; MRS2 (BioGRID) [PMID 33961781]; MYC (BIND) [PMID 12808131]; NELFCD (HPRD) [PMID 16169070]; NOTCH2 (BioGRID) [PMID 33961781]; PLK1 (IntAct/BioGRID) [PMID 26186194, 28514442, 33961781]; POTEF (IntAct/BioGRID) [PMID 26186194, 28514442, 33961781]; RGP1 (BioGRID) [PMID 33961781]; RNF130 (HPRD) [PMID 16169070]; SEC63 (BioGRID) [PMID 33961781]; TRPV2 (IntAct) [PMID 29719613].